Disease: tyrosinemia type III
Species: Drosophila melanogaster
Database: Alliance of Genome Resources disease annotations
Description: A tyrosinemia that has material basis in deficiency of 4-hydroxyphenylpyruvate dioxygenase disrupting the break down of tyrosine.
Identifier: DOID:0050727
Synonyms: 4 hydroxyphenol pyruvic acid oxidase deficiency disease; 4-hydroxyphenylpyruvate dioxygenase deficiencies; 4-hydroxyphenylpyruvate dioxygenase deficiency; 4 hydroxyphenylpyruvate dioxygenase deficiency disease; 4-hydroxyphenylpyruvic acid oxidase deficiency; hereditary tyrosinemia, type III
Parent terms: is a tyrosinemia
Evidence codes: IEA electronic annotation

Associated genes (1):
- Hpd (4-hydroxyphenylpyruvate dioxygenase): implicated via orthology, IEA based on HPD (Hsa), Hpd (Mmu) | implicated, CEA (Mi{Trojan-GAL4.0}Hpd<MI12465-TG4.0>) PMID:38416643
